Organism: Caenorhabditis elegans
Source: WormEnrichr library GO Biological Process AutoRIF Predicted zscore
Set type: genes predicted for the term from their co-expression with genes already linked to it

Genes (199):
age-1, aka-1, algn-9, apc-17, atf-7, athp-2, atl-1, B0511.12, baz-2, bltp-2, brf-1, C06A5.3, C09D4.4, C18H2.2, C32D5.10, C36B1.9, cash-1, cbp-1, cec-10, ced-5, ced-7, cip-2A, clk-2, cmtr-1, crml-1,
csk-1, daf-1, daf-15, daf-2, dcaf-1, dcap-2, depd-5, dgk-4, dhc-1, dip-2, dis-3, dnj-8, eat-3, egl-27, ehbp-1, epg-5, F09E5.10, F16A11.1, F23H11.2, F26G1.1, F28C1.3, F39C12.1, F45F2.10, F46F11.1, F47D12.9,
F54B3.1, F55A12.5, F56C9.10, fbxl-3, fhip-1, fnip-2, gei-8, gex-3, gldi-3, glp-1, gls-1, gon-4, gop-1, grk-1, hecd-1, hgap-2, him-1, ikke-1, ilcr-2, ints-1, ints-2, inx-7, K06B9.4, kin-18, kin-4,
lag-1, lat-1, let-23, let-363, let-711, let-765, lin-59, lrp-2, lst-6, M02E1.1, maco-1, marc-6, mask-1, mbk-2, met-2, mig-38, mrck-1, mtk-1, mtm-1, mtm-3, mtm-5, nfi-1, nfyb-1, nhl-2, nhr-20,
nhr-4, nhr-66, nmy-2, npp-12, npp-14, npp-6, num-1, nyn-2, pdtf-1, pdzd-8, pek-1, pezo-1, phka-1, pld-1, plst-1, plx-1, pole-1, ppk-3, pqn-87, prp-8, psme-4, ptc-1, R05D3.12, rabx-5, rbc-1,
rbc-2, rbr-2, rde-1, ric-7, rict-1, rig-4, rin-1, rme-6, rme-8, rrf-3, rtel-1, sax-2, sax-7, scpr-1, sdc-3, sec-5, sel-2, sin-3, snx-13, snx-27, sqv-5, ssl-1, suco-1, sup-17, sur-2,
T05H10.1, T10D4.6, T11G6.5, T14B4.1, T16G12.6, T24B8.7, tat-5, tbc-9, ten-1, tex-2, tftc-1, tol-1, tra-2, trcs-2, trpp-8, trpp-9, trr-1, ttc-17, ubr-1, ubr-4, ubr-5, ulp-4, unc-26, unc-40, usip-1,
usp-46, usp28, vab-1, vav-1, viln-1, vps-11, vps-13D, vps-16, vps-18, vps-54, vps-8, wdfy-3, wdr-20, wnk-1, xpo-3, Y32H12A.8, zer-1, zfp-1, ZK524.4, ZK688.5, ztf-17, ztf-18, ztf-8, zyg-11

Gene set: monocarboxylic acid metabolic process (GO:0032787)
